Gene list: single strand break repair
Species: Homo sapiens
Database: Harmonizome dataset GO Biological Process Annotations 2025
Description: The repair of single strand breaks in DNA. Repair of such breaks is mediated by the same enzyme systems as are used in base excision repair. (Gene Ontology, GO_0000012)
Link: http://amigo.geneontology.org/amigo/term/GO:0000012
Set type: biological process
Association: gene-biological process associations from curated gene annotations
Measurement: association by literature curation

Genes (11):
XRCC1, APLF, APTX, LIG4, TDP1, ERCC8, UNG, TNP1, NEIL3, ERCC6, SIRT1
